GO term: p38MAPK cascade
Species: Bos taurus
Database: Gene Ontology annotations
Description: A MAPK cascade containing at least the p38MAPK (MAPK14) MAP kinase, or Hog1 in yeast. It starts with the activation of a MAP3K, and the consecutive activation of a MPK2K and of p38MAPK. The cascade can also contain an additional tier: the upstream MAP4K. The kinases in each tier phosphorylate and activate the kinases in the downstream tier. The p38MAPK cascade is activated by stress signals, including hyperosmolarity, as well as by G protein-coupled receptors, growth factors, and cytokines, and results in cellular responses such as cell proliferation, cell differentiation, apoptosis and inflammation.
Identifier: GO:0038066
Synonyms: p38 cascade; p38 MAPK cascade
Parent terms: is a MAPK cascade
Aspect: biological process
Evidence codes: IBA biological aspect of ancestor; IEA electronic annotation; ISS sequence or structural similarity

Genes annotated directly (3):
- MAP3K15 (mitogen-activated protein kinase kinase kinase 15): involved in, IBA
- MAP3K5 (mitogen-activated protein kinase kinase kinase 5): involved in, IBA
- ZFP36 (ZFP36 ring finger protein): involved in, IEA; ISS

Genes annotated directly: involved in, IEA (4):
- MAPK11 (mitogen-activated protein kinase 11)
- MAP3K20 (mitogen-activated protein kinase kinase kinase 20)
- MAPK14 (mitogen-activated protein kinase 14)
- ATF2 (activating transcription factor 2)
